Organism: Candidozyma auris
Source: Gene Ontology annotations
Aspect: biological process
Evidence codes: IEA electronic annotation

Genes annotated directly (1):
- B9J08_004769: acts upstream of or within, IEA

Further genes annotated to more specific terms (54):
- B9J08_000074
- B9J08_000087
- B9J08_000444
- B9J08_000485
- B9J08_000488
- B9J08_000499
- B9J08_000529
- B9J08_000614
- B9J08_000695
- B9J08_000907
- B9J08_001075
- B9J08_001105
- B9J08_001130
- B9J08_001230
- B9J08_001348
- B9J08_001616
- B9J08_001644
- B9J08_001693
- B9J08_001695
- B9J08_001890
- B9J08_002051
- B9J08_002064
- B9J08_002223
- B9J08_002401
- B9J08_002403
- B9J08_002424
- B9J08_002497
- B9J08_002521
- B9J08_002876
- B9J08_002977
- B9J08_003034
- B9J08_003387
- B9J08_003424
- B9J08_003467
- B9J08_003740
- B9J08_003765
- B9J08_003856
- B9J08_004086
- B9J08_004166
- B9J08_004240
- B9J08_004301
- B9J08_004307
- B9J08_004691
- B9J08_004791
- B9J08_004948
- B9J08_005136
- B9J08_005144
- B9J08_005411
- B9J08_005476
- CDC10 (septin CDC10)
- HRR25 (serine/threonine protein kinase HRR25)
- MEC1 (protein kinase MEC1)
- PGA4 (1,3-beta-glucanosyltransferase)
- RAD51 (recombinase RAD51)

GO term: meiotic cell cycle
Progression through the phases of the meiotic cell cycle, in which canonically a cell replicates to produce four offspring with half the chromosomal content of the progenitor cell via two nuclear divisions.
Identifier: GO:0051321
Parent terms: is a cell cycle; is a reproductive process; part of sexual reproduction
Child terms with annotated genes: sexual sporulation (15); meiotic cell cycle process (54)
